GO term: positive regulation of catecholamine secretion
Species: Mus musculus
Database: Gene Ontology annotations
Description: Any process that activates or increases the frequency, rate or extent of the regulated release of a catecholamine.
Identifier: GO:0033605
Synonyms: up regulation of catecholamine secretion; up-regulation of catecholamine secretion; upregulation of catecholamine secretion
Parent terms: is a regulation of catecholamine secretion; is a positive regulation of amine transport; is a positive regulation of secretion by cell
Regulates: positively regulates catecholamine secretion
Child terms with annotated genes: positive regulation of norepinephrine secretion (7); positive regulation of epinephrine secretion (1); positive regulation of dopamine secretion (10)
Aspect: biological process
Evidence codes: IEA electronic annotation; IMP mutant phenotype; ISO sequence orthology; ISS sequence or structural similarity

Genes annotated directly (5):
- Kcnb1 (potassium voltage gated channel, Shab-related subfamily, member 1): involved in, ISS; ISO; IEA
- Grk2 (G protein-coupled receptor kinase 2): involved in, ISO
- Pink1 (PTEN induced putative kinase 1): acts upstream of or within, IMP (positively regulates catecholamine secretion) PMID:17563363
- Stx1a (syntaxin 1A (brain)): involved in, ISS; ISO; IEA
- Adora2b (adenosine A2b receptor): involved in, ISO

Further genes annotated to more specific terms (14):
- Agt (angiotensinogen)
- Cartpt (CART prepropeptide)
- Chrnb2 (cholinergic receptor nicotinic beta 2 subunit)
- Cxcl12 (C-X-C motif chemokine ligand 12)
- Grm5 (glutamate receptor, metabotropic 5)
- Htr6 (5-hydroxytryptamine (serotonin) receptor 6)
- Oprk1 (opioid receptor, kappa 1)
- Oxt (oxytocin)
- Oxtr (oxytocin receptor)
- Pcp4 (Purkinje cell protein 4)
- Plcd1 (phospholipase C, delta 1)
- Rtn4 (reticulon 4)
- Slc18a1 (solute carrier family 18 (vesicular monoamine), member 1)
- Syt1 (synaptotagmin I)
